Organism: Mus musculus (genes given as human orthologs)
Source: Harmonizome dataset MPO Gene-Phenotype Associations
Set type: phenotype
Association: gene-phenotype associations from phenotyping studies of knockout mice
Measurement: association by various assays depending on phenotype

Genes (7):
INSIG1, CSF2, SAMD4A, GUCY2C, TERF2IP, OSMR, STEAP4

Gene list: increased subcutaneous adipose tissue amount
increase in amount of adipose tissue beneath the skin (Mammalian Phenotype Ontology, MP_0010934)
Link: http://www.informatics.jax.org/searches/Phat.cgi?id=MP:0010934
